# maturation of SSU-rRNA (GO:0030490)

Organism: Mus musculus
Source: miEAA, GO Annotations indirect mature

microRNAs (37):
- mmu-miR-1192
- mmu-miR-1195
- mmu-miR-191-5p
- mmu-miR-1953
- mmu-miR-27a-3p
- mmu-miR-27b-3p
- mmu-miR-3058-5p
- mmu-miR-3089-5p
- mmu-miR-30e-5p
- mmu-miR-3100-5p
- mmu-miR-324-3p
- mmu-miR-331-3p
- mmu-miR-337-3p
- mmu-miR-343
- mmu-miR-3473c
- mmu-miR-3966
- mmu-miR-425-5p
- mmu-miR-450b-3p
- mmu-miR-466f-3p
- mmu-miR-466q
- mmu-miR-467f
- mmu-miR-495-3p
- mmu-miR-5123
- mmu-miR-5125
- mmu-miR-541-5p
- mmu-miR-669c-3p
- mmu-miR-673-5p
- mmu-miR-686
- mmu-miR-6908-3p
- mmu-miR-694
- mmu-miR-706
- mmu-miR-707
- mmu-miR-767
- mmu-miR-770-5p
- mmu-miR-802-5p
- mmu-miR-804
- mmu-miR-883a-5p
